# LRRK2 (leucine rich repeat kinase 2)

Organism: Homo sapiens
Source: KEA3, GTEx.coexp library
Content: genes co-expressed with the kinase across GTEx samples

Co-expressed genes (300):
ABCA3, ABTB1, ADAM8, ADGRE2, ADGRE3, ADGRE5, AGTRAP, ALDH3B1, ALOX5, ALOX5AP, ALPK1, ALPL, ANXA3, AP5B1, APBB1IP, APOBEC3A, AQP9, ARAP1, ARHGAP25, ARHGAP30, ARHGDIB, ARL11, ARPC1B, ARPC5, ARRB2,
ATP11A, BIN2, BST1, C16orf54, C19orf38, C1orf162, C3AR1, C5AR2, CACNA2D2, CAP1, CARD6, CARD8-AS1, CASP1, CASP4, CASP8, CASS4, CCND3, CCR1, CCR2, CD300C, CD300LF, CD33, CD53, CD55, CD68,
CDC42SE1, CEACAM4, CKLF, CLEC12A, CLEC4A, CLEC4D, CLEC4E, CLEC7A, CMTM7, CPPED1, CR1, CREB5, CSF2RA, CSF2RB, CSF3R, CSGALNACT2, CTBS, CTSH, CTSS, CXCR1, CXCR2, CYB5R4, CYBB, CYRIB, CYTH4,
DCP2, DDX60L, DENND3, DOK3, DPEP2, DPYD, DRAM1, EVI2B, FAM157A, FBXL5, FCER1G, FCGR1BP, FCGR2A, FCGR3B, FFAR2, FGD3, FGR, FKBP15, FPR1, FPR2, FRAT1, FRAT2, FYB1, GAPT, GCA,
GIMAP2, GLIPR2, GLT1D1, GMFG, GMIP, GPR141, GPR65, GPSM3, H3-3A, HACD4, HAUS4, HCG27, HCK, HCLS1, HK3, HLA-C, HLA-E, HRH2, ICAM3, IFI30, IFNAR2, IFNGR1, IGSF6, IL10RB, IL17RA,
IL18R1, IL18RAP, INKA2, IRAK3, ITGAM, ITGAX, ITGB2, JAML, KCNE1, KCNE3, KCNH7, KIAA0825, LAIR1, LAMP3, LAPTM5, LAT2, LCP1, LILRA1, LILRA2, LILRA6, LILRB2, LILRB3, LINC00243, LINC00528, LINC00937,
LINC01270, LINC01271, LINC01410, LINC02285, LINC02908, LITAF, LPCAT1, LRRC25, LTA4H, LUCAT1, LY96, LYN, MANBA, MAP3K3, MAPK14, MARCO, MCEMP1, MCTP2, MEFV, MEGF9, MILR1, MNDA, MPPE1, MSL3, MYD88,
MYO1F, NAIP, NAMPT, NAPSA, NCF2, NCF4, NFAM1, NFE2, NHSL2, NLRC4, NLRP12, NME8, NMI, NPL, NUMB, OSCAR, OTULINL, P2RY13, PEAK3, PELATON, PGS1, PIK3CD, PIK3CG, PIK3R5, PILRA,
PLBD1, PLXNC1, PPM1F, PPM1M, PPT1, PREX1, PSTPIP1, PTAFR, PTPRC, PTPRE, PYGL, RAB27A, RARA-AS1, RASGRP4, REM2, RGS18, RGS19, RIN3, RIPOR2, RIT1, RNASE6, RNASEL, RNF149, RNF24, ROS1,
RP2, RPS6KA1, S100Z, S1PR4, SAMSN1, SDCBP, SELL, SELPLG, SFTA2, SFTPA1, SFTPA2, SFTPB, SFTPC, SFTPD, SHKBP1, SIGLEC10, SIGLEC14, SIGLEC5, SIGLEC9, SIRPB1, SIRPB2, SKAP2, SLA, SLC11A1, SLC12A9,
SLC15A3, SLC16A5, SLC22A4, SLC34A2, SLCO4C1, SMAP2, SNX20, SPI1, SRGN, ST20, ST8SIA4, STK17B, STX11, STX3, TAS2R40, TASL, TBXAS1, TFEC, THEMIS2, TIPE2, TLR1, TLR2, TLR4, TLR5, TLR6,
TLR8, TMEM71, TNFRSF10C, TNFSF13, TNFSF13B, TNFSF8, TPK1, TREM1, TREML2, TRIM21, TUBB1, TYROBP, UBR5-DT, UBXN2B, UNC13D, USP15, VASP, VAV1, VIM-AS1, VNN2, VSIR, XPO6, ZBTB34, ZDHHC18, ZNF230
